# GOBP_UDP_METABOLIC_PROCESS

Organism: Homo sapiens
Source: MSigDB 2026.2.Hs, GO biological process

UDP metabolic process

Members (9):
- AK9 (adenylate kinase 9)
- CAD (carbamoyl-phosphate synthetase 2, aspartate transcarbamylase, and dihydroorotase)
- CMPK1 (cytidine/uridine monophosphate kinase 1)
- DHODH (dihydroorotate dehydrogenase (quinone))
- ENTPD4 (ectonucleoside triphosphate diphosphohydrolase 4)
- ENTPD5 (ectonucleoside triphosphate diphosphohydrolase 5)
- ENTPD6 (ectonucleoside triphosphate diphosphohydrolase 6)
- ENTPD7 (ectonucleoside triphosphate diphosphohydrolase 7)
- UMPS (uridine monophosphate synthetase)

Exact source: GO:0046048
